Organism: Homo sapiens
Source: miEAA, NPInter mature

microRNAs (25):
hsa-miR-106a-3p, hsa-miR-106b-3p, hsa-miR-1229-3p, hsa-miR-125a-3p, hsa-miR-125b-5p, hsa-miR-130a-3p, hsa-miR-130b-3p, hsa-miR-148a-3p, hsa-miR-148b-3p, hsa-miR-152-3p, hsa-miR-19a-3p, hsa-miR-19b-1-5p, hsa-miR-20b-3p, hsa-miR-301a-3p, hsa-miR-301b-3p, hsa-miR-326, hsa-miR-330-3p, hsa-miR-331-3p, hsa-miR-3666, hsa-miR-373-3p, hsa-miR-4295, hsa-miR-454-3p, hsa-miR-615-3p, hsa-miR-670-5p, hsa-miR-93-3p

microRNA set: PPP6R1
